CIB1
Homo sapiens, miEAA, miRTarBase mature

microRNAs (2):
hsa-miR-16-5p, hsa-miR-26b-5p
